Organism: Mus musculus
Source: Enrichr library MGI Mammalian Phenotype Level 4 2024
Set type: genes associated with a phenotype
Resource: http://www.informatics.jax.org/

Genes (35):
Casp3, Cdh23, Chd7, Cib2, Ednrb, Eps8l2, Espn, Fbxo2, Fgf20, Fgfr1, Fgfr3, Gfi1, Gpsm2, Hes1, Ildr1, Insc, Jag1, Lama2, Mcoln3, Mctp1, Mitf, Mks1, Myo15a, Myo7a, Osbpl2,
Pax8, Pcdh15, Ror2, Ror1, Slc25a13, Slitrk6, Sox2, Ush1c, Vangl2, Wdpcp

Gene list: Abnormal Cochlear Hair Cell Morphology MP:0002622
